Phenotype: phosphatidylinositol 3-phosphate levels reduced
Species: Caenorhabditis elegans
Database: WormBase phenotype annotations
Description: The levels of phosphatidylinositol 3-phosphate (a.k.a. PtdIns3P or PI3P) are reduced compared to those of control animals
Identifier: WBPhenotype:0002349
Parent terms: is a lipid composition variant; is a fat content reduced

Genes whose perturbation gives this phenotype (12):
- piki-1 (Phosphatidylinositol 3-kinase piki-1): (allele) WBPaper00044390
- epg-5 (Ectopic P granules protein 5): (allele) WBPaper00044390
- bec-1 (Beclin homolog): (allele) WBPaper00044390
- atg-13 (Autophagy-related protein 13 homolog): (allele) WBPaper00044390
- atg-3 (Ubiquitin-like-conjugating enzyme ATG3): (allele) WBPaper00044390
- atg-7 (Ubiquitin-like modifier-activating enzyme ATG7): (allele) WBPaper00044390
- epg-8 (MRG domain-containing protein): (allele) WBPaper00044390
- epg-6 (Ectopic P granules protein 6): (allele) WBPaper00044390
- T19E7.24 (ncRNA): (allele) WBPaper00044390
- vps-34 (Phosphatidylinositol 3-kinase catalytic subunit type 3): (allele) WBPaper00044390
- lgg-1 (Protein lgg-1): (allele) WBPaper00044390
- atg-18 (Autophagy-related protein 18): (RNAi) WBPaper00044390
